Organism: Homo sapiens
Source: MSigDB 2026.2.Hs, GO biological process

Members (9):
NRG1, CHP1, NEK10, TOM1L1, MOB1B, EPHA7, RASSF2, ERRFI1, VEGFA

Gene set: GOBP_REGULATION_OF_PROTEIN_AUTOPHOSPHORYLATION
regulation of protein autophosphorylation
Exact source: GO:0031952
